Organism: Drosophila melanogaster
Source: FlyBase phenotype annotations (phenotypic class, or the anatomical structure affected)

Genes whose perturbation gives this phenotype (2):
- Dscam1 (Down syndrome cell adhesion molecule 1): Dscam1<21> (larval stage, somatic clone) PMID:15339649; Dscam1<23> (larval stage, somatic clone) PMID:15339649
- sn (singed): sn<28> PMID:40553926; sn<X2> PMID:40553926

Further genes annotated to more specific terms (87):
- usp (ultraspiracle)
- Sema5c (Semaphorin 5c)
- SMC1 (Structural maintenance of chromosomes 1)
- cib (ciboulot)
- sle (slender lobes)
- babo (baboon)
- inc (insomniac)
- mbr (mushroom bodies reduced)
- bun (bunched)
- mys (myospheroid)
- Graf (GTPase regulator associated with FAK)
- fmb (fused mushroom bodies)
- CG32572 (uncharacterized protein)
- ab (abrupt)
- Nab2 (Nuclear polyadenosine RNA-binding 2)
- twf (twinfilin)
- 14-3-3zeta (14-3-3zeta)
- sick (sickie)
- fne (found in neurons)
- chic (chickadee)
- dati (datilografo)
- Fas2 (Fasciclin 2)
- CG13377 (uncharacterized protein)
- Ptpmeg (Protein tyrosine phosphatase Meg)
- X11L (X11L)
- mbmC
- eas (easily shocked)
- Git (G protein-coupled receptor kinase interacting ArfGAP)
- Rpn8 (Regulatory particle non-ATPase 8)
- tap (target of Poxn)
- Cyfip (Cytoplasmic FMR1 interacting protein)
- kis (kismet)
- Eph (Eph receptor tyrosine kinase)
- Act5C (Actin 5C)
- CG3638 (uncharacterized protein)
- ebo (ellipsoid body open)
- Ten-a (Tenascin accessory)
- ecd (ecdysoneless)
- ssh (slingshot)
- Mgat1 (Mannosyl (alpha-1,3-)-glycoprotein beta-1,2-N-acetylglucosaminyltransferase)
- bwa (brain washing)
- Hr51 (Hormone receptor 51)
- ey (eyeless)
- ena (enabled)
- Eip75B (Ecdysone-induced protein 75B)
- cxb (calyx bulging)
- drosha (drosha)
- bif (bifocal)
- Rpn6 (Regulatory particle non-ATPase 6)
- Nrg (Neuroglian)
- Cdc42 (Cell division cycle 42)
- Lar (Leukocyte-antigen-related-like)
- sgl (sugarless)
- Pen (Pendulin)
- neur (neuralized)
- Ptp69D (Protein tyrosine phosphatase 69D)
- trio (trio)
- mbt (mushroom bodies tiny)
- Wnt5 (Wnt oncogene analog 5)
- Hrb27C (Heterogeneous nuclear ribonucleoprotein at 27C)
- mbm
- PsGEF (Protostome-specific GEF)
- DAAM (Dishevelled Associated Activator of Morphogenesis)
- FoxP (Forkhead box P)
- Tao (Tao)
- robo3 (roundabout 3)
- fuss (fussel)
- Vap33 (VAMP-associated protein 33kDa)
- ap (apterous)
- dac (dachshund)
- EcR (Ecdysone receptor)
- Ephrin (ephrin)
- Fmr1 (Fragile X messenger ribonucleoprotein 1)
- Ube3a (Ubiquitin protein ligase E3A)
- plum (plum)
- tum (tumbleweed)
- drl (derailed)
- dsh (dishevelled)
- fdl (fused lobes)
- cas (castor)
- Mcm3 (Minichromosome maintenance 3)
- Nos (Nitric oxide synthase)
- mud
- retn (retained)
- Rac1 (Rac1)
- mbd
- Remo (Remoulade)

Phenotype: lobe system of mushroom body
The mushroom body lobe system consists of a vertical (dorsal) branch and a medial branch. In the larva, there are only two lobes (one dorsal, one medial), but remodeling during the pupal stage results in five lobes (two dorsal, three medial) in the adult (Lee et al., 1999).
Identifier: FBbt:00003688
Parent terms: is a synaptic neuropil domain; is a mushroom body neuropil subdivision
Child terms with annotated genes: mushroom body vertical lobe (46); mushroom body medial lobe (62); lobe system of adult mushroom body (84); lobe system of larval mushroom body (3)
